Organism: Homo sapiens
Source: CellMarker 2.0
Tissue: Undefined
Condition: normal

Marker genes (9):
- IL2RA (interleukin 2 receptor subunit alpha): reported as CD25; review (PMID 18317534)
- GEM (GTP binding protein overexpressed in skeletal muscle): experiment (PMID 31209336)
- FOXP3 (forkhead box P3): review (PMID 18317534)
- IL-17RB: experiment (PMID 31209336)
- IL-2RA: experiment (PMID 31209336)
- CD4 (CD4 molecule): review (PMID 18317534)
- TGF-beta: review (PMID 18317534)
- TIGIT (T cell immunoreceptor with Ig and ITIM domains): experiment (PMID 31209336)
- TNFRSF4 (TNF receptor superfamily member 4): experiment (PMID 31209336)

Cell type: Regulatory CD4+ T cell, Undefined
Cell Ontology: CL:0000815
Papers: Regulatory T cells and human disease. Clinical & developmental immunology 2008 (PMID 18317534) | A cellular census of human lungs identifies novel cell states in health and in asthma. Nature medicine 2019 (PMID 31209336)
